Organism: Homo sapiens
Source: Harmonizome dataset Sanger Dependency Map Cancer Cell Line Proteomics
Set type: cell line
Association: gene-cell line associations by differential expression of genes across cell lines
Measurement: protein expression by mass spectrometry

Higher abundance (98):
ASNS, ATF4, BMP2K, BRD1, BUD31, C11orf68, CCDC117, COIL, CPSF1, CPSF2, EIF2S2, EIF6, FLNC, GNL1, GUF1, GXYLT1, HMGA1, HMGA2, HMGN3-AS1, HNRNPUL1, HSPG2, HTRA2, IMPA1, ISYNA1, KATNAL2,
KIF3A, KLHL40, KMT2B, KPNA4, KRR1, LACTB2, LAP3, LGALS8, LIN28B, LOC105376171, LRRK1, LYAR, MAGEA4, MAP2K3, MDC1, MDN1, MLLT11, MOCS1, MRPS12, MTHFD1L, MTO1, MTRF1L, NDUFAF4, NDUFS5, NMRK2,
NUDT19, NYAP1, OCIAD1, ORC2, OTUD6B, PAK4, PDCD5, PEPD, PHB1, PLD3, POLR1E, PRKDC, PSAT1, QPCTL, RBM12B, RBM42, RFX1, RMDN1, RMND1, RNMT, RPF2, RPS19BP1, RPS19P3, RRS1, SLC38A2,
SMCHD1, SNRNP40, STAM, SUPT4H1, SUPT5H, SUZ12, SYNCRIP, TGFB1, TIMM44, TIMM50, TNC, TOMM40, TSPYL5, TWF1, UAP1, UBE4B, UBIAD1, UFL1, VASP, VCPIP1, XPO5, YEATS4, ZFAND1

Lower abundance (97):
ABCB10, ABCC1, ACAD8, ACOX1, ADNP, ADO, AMFR, AMOTL2, AP3M1, ARF6, ARIH2, ARL8A, ARL8B, ARPIN, B4GALT1, BAG1, BRI3BP, C11orf58, CACNA1F, CAMSAP2, CBX3, CD320, CD58, CDC50A, CDCA8,
CEP97, CHD2, CKAP2, CLASP2, CLU, CNP, COX14, CREB1, CXXC1, DCAKD, DCXR, DHX8, DOK1, DUSP3, EPDR1, FARP1, FBXL20, GGT7, GLCCI1, GOSR1, IDH2, KIF13B, KNG1, KNSTRN, LEO1,
LOC105377329, MAP3K3, MFN1, MGAT1, MIPEP, MRM1, MTERF4, MTND2P3, MYCBP2, MYH14, NAPA, NPR2, PCM1, PDRG1, PHLDB2, POU2F1, PPIL2, PPP1R12C, PRKCA, PRKCD, PRPS2, PRRC1, PTRHD1, RANBP9, RBM45,
RHOT1, SDHAF3, SLC25A29, SLU7, SMAP2, SPATA20, STARD7, STK10, SUN2, SURF4, TCHHL1, TLE3, TMEM65, TRAFD1, TRPT1, TSC2, UCP1, USF1, VLDLR, VPS36, WDR11, WIZ

Gene set: NCI-H1299
Link: https://cellmodelpassports.sanger.ac.uk/passports/SIDM00649
